mRNA cleavage and polyadenylation specificity factor complex
Xenopus laevis, Gene Ontology annotations

A multisubunit complex that binds to the canonical AAUAAA hexamer and to U-rich upstream sequence elements on the pre-mRNA, thereby stimulating the otherwise weakly active and nonspecific polymerase to elongate efficiently RNAs containing a poly(A) signal.

Identifier: GO:0005847
Parent terms: is a mRNA cleavage factor complex
Aspect: cellular component
Evidence codes: IEA electronic annotation; ISS sequence or structural similarity

Genes annotated directly (3):
- csnk1a1.L (casein kinase 1 alpha 1 L homeolog): part of, ISS
- cpsf2.S (cleavage and polyadenylation specific factor 2 S homeolog): part of, IEA; ISS
- cpsf4.S (cleavage and polyadenylation specific factor 4 S homeolog): part of, ISS

Genes annotated directly: part of, IEA (5):
cpsf2.L, cpsf3.L, cpsf3.S, cpsf4.L, cpsf4l.S
